Organism: Homo sapiens
Source: Enrichr library Rummagene kinases
Set type: gene sets mined from supplementary tables of open-access papers
Resource: https://rummagene.com/

Genes (70):
- APC (APC regulator of Wnt signaling pathway)
- ARID5B (AT-rich interaction domain 5B)
- ATR (ATR checkpoint kinase)
- B2M (beta-2-microglobulin)
- BAX (BCL2 associated X, apoptosis regulator)
- BMPR1A (bone morphogenetic protein receptor type 1A)
- BTG2 (BTG anti-proliferation factor 2)
- CBLB (Cbl proto-oncogene B)
- CDC73 (cell division cycle 73)
- CDK8 (cyclin dependent kinase 8)
- CDKN2C (cyclin dependent kinase inhibitor 2C)
- CHEK2 (checkpoint kinase 2)
- CTNNB1 (catenin beta 1)
- CYP2A13 (cytochrome P450 family 2 subfamily A member 13)
- CYP2A6 (cytochrome P450 family 2 subfamily A member 6)
- CYP2A7 (cytochrome P450 family 2 subfamily A member 7)
- CYP2D6 (cytochrome P450 family 2 subfamily D member 6 (gene/pseudogene))
- CYP2D7 (cytochrome P450 family 2 subfamily D member 7 (gene/pseudogene))
- DENND1A (DENN domain containing 1A)
- DPYD (dihydropyrimidine dehydrogenase)
- EPAS1 (endothelial PAS domain protein 1)
- ERCC4 (ERCC excision repair 4, endonuclease catalytic subunit)
- ETV6 (ETS variant transcription factor 6)
- FANCA (FA complementation group A)
- FANCI (FA complementation group I)
- FGFR1 (fibroblast growth factor receptor 1)
- FRG1 (FSHD region gene 1)
- GNA11 (G protein subunit alpha 11)
- GSTM1 (glutathione S-transferase mu 1)
- GSTM5 (glutathione S-transferase mu 5)
- HGF (hepatocyte growth factor)
- IDH2 (isocitrate dehydrogenase (NADP(+)) 2)
- IFNGR2 (interferon gamma receptor 2)
- INPP4B (inositol polyphosphate-4-phosphatase type II B)
- JUN (Jun proto-oncogene, AP-1 transcription factor subunit)
- KITLG (KIT ligand)
- KRAS (KRas proto-oncogene, GTPase)
- MCL1 (MCL1 apoptosis regulator, BCL2 family member)
- MEN1 (menin 1)
- MLLT1 (MLLT1 super elongation complex subunit)
- MSH6 (mutS homolog 6)
- MYCN (MYCN proto-oncogene, bHLH transcription factor)
- NF1 (neurofibromin 1)
- NOTCH2 (notch receptor 2)
- NSD1 (nuclear receptor binding SET domain protein 1)
- PALB2 (partner and localizer of BRCA2)
- PBRM1 (polybromo 1)
- PDK1 (pyruvate dehydrogenase kinase 1)
- PIK3R1 (phosphoinositide-3-kinase regulatory subunit 1)
- PMS1 (PMS1 homolog 1, mismatch repair system component)
- POT1 (protection of telomeres 1)
- PRKACA (protein kinase cAMP-activated catalytic subunit alpha)
- PTCH1 (patched 1)
- RAC1 (Rac family small GTPase 1)
- RAD51D (RAD51 paralog D)
- RB1 (RB transcriptional corepressor 1)
- RNF43 (ring finger protein 43)
- SBDS (SBDS ribosome maturation factor)
- SLC34A2 (solute carrier family 34 member 2)
- SMARCA4 (SWI/SNF related BAF chromatin remodeling complex subunit ATPase 4)
- SPOP (speckle type BTB/POZ protein)
- STAG2 (STAG2 cohesin complex component)
- TAP1 (transporter 1, ATP binding cassette subfamily B member)
- TET2 (tet methylcytosine dioxygenase 2)
- TNFRSF11A (TNF receptor superfamily member 11a)
- TP53 (tumor protein p53)
- TTF1 (transcription termination factor 1)
- VEGFA (vascular endothelial growth factor A)
- XPA (XPA, DNA damage recognition and repair factor)
- ZNF703 (zinc finger protein 703)

Set: PMC9459008-Table 1.docx-0-AKT1 AKT1
Study: PMC9459008
